Gene list: Phenylpropanolamine
Species: Homo sapiens
Database: Harmonizome dataset DrugBank Drug Targets
Link: http://www.drugbank.ca/drugs/DB00397
Set type: drug
Association: protein-drug associations by manual literature curation
Measurement: association by literature curation

Genes (7):
ADRB1 MAOA ADRA2A ADRB2 CYP1A2 ADRA1A DRD1
